Phenotype: normal protein localization to lateral cell cortex during glucose starvation
Species: Schizosaccharomyces pombe
Database: PomBase single-locus phenotype annotations
Description: A cell phenotype in which the localization of a protein to the cell cortex is normal (i.e. indistinguishable from wild type) when the cell is subject to glucose starvation.
Identifier: FYPO:0007705
Synonyms: normal protein localisation to lateral cell cortex during glucose starvation; normal protein localization to lateral cell cortex during cellular response to glucose starvation; normal protein localization to lateral cell cortex during glucose depletion; normal protein localization to lateral cell cortex during glucose deprivation; normal protein localization to lateral cortex during glucose starvation
Parent terms: is a normal protein localization

Genes whose perturbation gives this phenotype (4):
- cgs2 (dual-specifity cAMP/cGMP phosphodiesterase Cgs2): cgs2delta (deletion, microscopy) PMID:26443240
- peg1 (CLASP family microtubule-associated protein): cls1-36 (unknown, Not assayed or wild type, microscopy) PMID:26443240
- tor1 (TORC2 serine/threonine protein kinase Tor1): tor1-D2137A (amino_acid_mutation, Not assayed or wild type, microscopy) PMID:26443240
- tor2 (TORC1 serine/threonine protein kinase Tor2): tor2-L2048S (amino_acid_mutation, Not assayed or wild type, microscopy) PMID:26443240
